Set: prolyl
Species: Homo sapiens
Database: Harmonizome dataset GeneRIF Biological Term Annotations
Set type: biological term
Association: gene-biological term associations from literature-supported statements describing functions of genes
Measurement: association by literature curation

Genes (73):
A2M, ADRB2, AIP, APOBEC3G, APP, AR, ASPH, B2M, BCL2, CANX, CDK2, CRTAP, DAXX, EGLN1, EGLN2, EGLN3, ELAVL1, EPAS1, EPO, ESR1, FAP, FGA, FKBP1A, FKBP8, GAPDH,
GPD1L, HIF1A, HIF1AN, HNRNPA2B1, HNRNPD, HTT, IKBKB, ITK, KDM2A, MAPK7, MAPT, MIR210, MYC, NANOG, NFKB1, OGFOD1, OS9, P3H1, P3H2, P4HA1, P4HA3, P4HB, P4HTM, PDK1, PGPEP1,
PIN1, PKM, PPIA, PPIB, PREP, PTGES, RANBP2, RELA, SIAH2, SLBP, SNCA, SPRY2, STAT1, TCP1, TET1, TET2, TLR4, TLR7, TLR8, TNF, TP53, VEGFA, VHL
